Transcription factor: NFE2L1 (NFE2 like bZIP transcription factor 1)
Species: Homo sapiens
Database: ChEA3 tissue library, other lower GI
Content: genes co-expressed with the factor in samples of this tissue

Co-expressed genes (300):
SIN3B, CTTN, CNOT12, SRPRA, TPD52L2, TBC1D9B, COPG1, ERGIC1, SLC39A7, PSAP, WDR6, UBA1, NISCH, GANAB, MAU2, NIBAN2, SNRNP70, CALCOCO1, INPPL1, RUSF1, MAST2, UBE2Z, TSPAN17, TAOK2, CHTF8,
CCAR2, SEC24C, ZNF862, SRRM2, ZNF512B, U2AF2, LENG8, CDK9, LSS, ANKRD52, FLII, RP11-434D2.10, CALML6, ARHGEF17, PLXND1, PLXNB2, STIM1, STAT6, CICP3, NXF1, KAT2A, SYNGAP1, TNPO2, PCNX3, RANBP10,
KDM5C, RPN2, DENND4B, TMEM214, USP19, TRPC4AP, ANAPC2, ADAM33, ARHGEF1, MAPK8IP3, SF1, SLC35E2B, GGA3, BSDC1, MTCH1, MATCAP1, TEKTIP1, EEF2, ADCY3, TMEM94, TSSK5P, EIF4G1, ZC3H7B, PLCG1, RP11-45M22.4,
PKD1, POLG, TRAPPC14, PRRC2A, NRBP2, TLR9, DDX39B, NCSTN, LDB1, CLK2, TBC1D16, ACIN1, MAN2C1, AC093162.5, ATXN2L, ABCA2, ZMIZ1, SNX33, GCN1, CTDSP2, RP11-242D8.3, ARF3, HGSNAT, TUBGCP6, TMEM184B,
INPP5E, KDM2A, SEC61A1, AKAP8L, ATN1, GOLGA2P3Y, SREBF1, POLR2A, SEC16A, SBF1, EIF4H, GORASP1, SH2B2, AC009336.19, APH1A, SMG5, WDR1, MLLT6, TAF1C, AP2M1, TNS2, RXRB, SDF4, LAMP1, MBTPS1,
ADD1, TFE3, USP22, AL513122.1, SCAP, CD81, FHIP2B, MAP4, PPIL2, KMT2D, HNRNPL, TRIM26, PRRC2B, ISY1-RAB43, FAM156A, POFUT2, ADCY7, PYGO2, TOM1L2, CDK5RAP3, IP6K1, ULK1, RP1-300I2.2, GNB1, LAMB2,
H6PD, RAB35, DOCK6, ZNF783, STAT2, FAM219A, CALR, COL6A1, PKM, MAN2B2, CLSTN1, ZDHHC7, EIF2AK1, PBXIP1, MYO9B, DLST, GTPBP2, BRD2, TRIM8, PTTG1IP, DAB2IP, PHF1, ACLY, GABBR1, NCOA5,
MTA2, STK25, ZNF384, BCL2L2, SRCAP, YKT6, MXRA7, PNPLA7, SULF2, ARAP1, ATF6B, DDX23, CCNL2, MLLT1, TPCN1, MAP3K12, DCTN1, PIGG, NPIPA1, IGFBP4, QRICH1, CLPTM1, RPL23AP42, RP11-958N24.1, NUCB1,
GPR107, RP11-274B21.4, SGSM2, DHX38, ZNF646, CMTR1, POM121, SUPT6H, PTPRS, STX16, EIF3B, LZTR1, NLGN2, TSC2, UBAP1, CUL7, AAMP, TTLL3, CTC-435M10.3, ESYT1, ZDHHC8, MINK1, SHC1, SREBF2, MBD6,
STAT5B, AC138969.4, LARP1, CNTNAP1, DCAF8, PLEC, DVL3, CTSZ, AKT1, RP11-1212A22.1, TBC1D3P5, COL18A1, CDC42BPB, MAVS, TXNDC5, SUN2, TMEM43, ZDHHC5, CASC3, CIZ1, PFKL, SENP3, RP11-514P8.6, VPS39, SUN1,
NBEAL2, FASN, HDLBP, CAP1, MEF2D, SOX13, AC096582.9, EPHB4, PARP10, RRAGA, ALDOA, CPSF7, CYFIP1, STK36, PPP1R12C, SQSTM1, PHLDB1, ACTG1, PIP5K1C, INTS3, NAXD, ACAP3, MUS81, PFN1, BCL9L,
PBX2, SLC25A28, DIDO1, HDGF, CTSD, LGALS3BP, MLXIP, CRTAP, DHX16, ATXN1L, ARF1, FBRS, IDUA, MBD1, LEMD2, SRRT, RP11-1212A22.4, PKD1P1, RP11-22B23.2, SF3A1, RTEL1, MMP14, RAB5B, PHC1P1, HNRNPUL2-BSCL2
